Gene set: peptide catabolic process (GO:0043171)
Species: Caenorhabditis elegans
Database: WormEnrichr library GO Biological Process AutoRIF Predicted zscore
Set type: genes predicted for the term from their co-expression with genes already linked to it

Genes (200):
aat-5, abts-3, acy-2, aex-3, aex-6, aexr-3, amt-3, arcp-1, arrd-17, arrd-6, atln-2, bug-1, C03H5.6, C26D10.6, C29H12.6, cab-1, cah-2, cah-6, cal-4, camt-1, ccb-1, cdka-1, cest-19, cha-1, cho-1,
ckk-1, ckr-2, clh-2, clip-1, cmk-1, cpna-5, daf-37, daf-5, dgk-1, dgk-3, dgk-5, DH11.5, dmsr-1, dmsr-8, dop-1, dop-2, dop-5, drn-1, dyn-1, eat-4, egl-2, egl-21, egl-8, exp-2, F10E7.9,
F19C6.3, F20D6.8, F21D12.3, F28E10.1, F32B5.7, F54C9.7, F54E4.3, F54G2.1, F58H1.7, flp-1, flp-15, flp-18, flp-7, flp-9, fmil-1, frm-8, gar-1, gar-2, gbb-1, gbb-2, glb-24, glb-25, glc-3, gnrr-4, gpa-3,
gpa-7, gpcp-1, H01G02.3, H10E21.5, hda-4, hif-1, ida-1, ilcr-1, inx-1, jip-1, jnk-1, K05F1.6, K09E9.4, kcnl-1, kcnl-2, kin-1, kvs-3, lgc-39, lgc-56, lin-14, lite-1, M03C11.1, madd-4, marc-5, mfsd-6,
mgl-3, mpz-1, nanp-1, nca-2, ncx-4, ndrr-2, nep-11, nep-21, nep-26, nhr-1, nhr-40, nhr-88, nlp-1, nlp-13, nlp-14, nlp-18, nlp-55, nlp-8, npr-2, npr-3, npr-7, nrsn-1, nrx-1, nssp-60, nssp-61,
nssp-70, nssp-80, olrn-1, pde-1, pde-3, pde-4, pdf-1, pdf-2, pdfr-1, pef-1, pghm-1, pitp-1, plc-1, pll-1, prhg-1, ptl-1, ptp-3, qui-1, rab-3, rbf-1, rga-6, rgs-6, rimb-1, rpy-1, sad-1,
sbt-1, seb-3, sipa-1, sng-1, snt-3, snt-4, sol-1, srsy-2, ssr-2, sue-1, sul-2, syd-1, T07F12.4, T12A7.2, T28D6.5, tag-180, tax-6, tbc-8, tom-1, tpa-1, trk-1, trp-2, twk-17, twk-2, tyra-3,
unc-1, unc-10, unc-103, unc-104, unc-13, unc-14, unc-18, unc-2, unc-36, unc-41, unc-43, unc-58, unc-7, unc-73, unc-77, unc-79, unc-80, unc-9, VM106R.1, W05H12.1, xbx-5, Y54G2A.26, ZC581.9, zig-5, ZK265.7
